CREB1 (cAMP responsive element binding protein 1)
Homo sapiens, ChEA3 tissue library, pancreas

Content: genes co-expressed with the factor in samples of this tissue

Co-expressed genes (300):
EPS15, RAB8B, SMARCA5, RNF20, TASOR, PPP1R21, SACM1L, ARHGEF3, EIF4E3, CDK14, WDR48, KLHL8, PPP4R3B, NCOA4, BICRAL, TOP2B, STAU2, KDM7A, ZFP62, RABEP1, AKT3, MAP2K4, PIGN, ATP7A, ATF2,
C21orf91, FAM114A2, CNOT6L, EFR3A, TENT5C, SHOC2, ARNT, PUM2, ZMAT2, STAM2, USP32, TCAIM, RBL2, EXOC6, MPP7, ASXL2, RASGRP1, ZNF41, GRK3, SPOPL, RIC8B, TRMT1L, ZNF512, VAV3, EXOC5,
TXNDC16, VPS41, GTF2A1, ELF1, SRBD1, PCMTD1, CYFIP2, LRBA, PRUNE1, ARFGEF1, PAPOLA, KAT2B, GABPA, BBS9, ENOX2, USO1, LDB2, CRNKL1, LYSMD3, BMP2K, ARFIP1, STX7, GUCY1B1, SEC62, WASHC4,
DDI2, FAM117B, RBM18, SETD3, CSTF2T, ZNF81, TBC1D5, OSBPL8, METTL14, EIF4EBP2, ARL15, CYRIA, KIFAP3, DYNC1I2, RAPGEF6, KDM1B, SGMS1, HSD17B4, ZNF148, TRAPPC8, KLF12, PAPOLG, KAT6A, CGGBP1, UGP2,
DENND4C, IGIP, MAPK1, USP25, PHKB, APPL1, NSFP1, DCAF12, PIK3CA, VAPB, CEPT1, PPP3CB, DNAJC6, ARB2A, PLPBP, EXOC6B, LONRF1, CASC3, RHBDD1, MEGF9, ZNF510, FAM120B, TRAPPC11, CLCN3, AP5M1,
FAM13B, AKAP11, USP47, RAB6A, GNA13, TTC33, LRCH1, NSF, SOS1, CERT1, DENND11, PPM1A, NEK1, TMEM170B, G3BP2, RPS6KC1, PUM1, RPRD1A, OR2C3, PDCL, CEP120, BTRC, FBXO38, ABI1, DCK,
SOS2, DOCK10, PRKD3, PRKACB, ZMYM4, NSUN3, LEPR, ZNF252P, C2CD5, RP11-798K23.5, RC3H2, NBR1, ZNF184, RPL23AP42, HEATR5B, MAPRE2, MFAP1, EFL1, CLINT1, ZNF354C, TMLHE, ZSCAN23, SCYL2, ZNF781, FBXL3,
ZNF654, STAG1, CTR9, RP11-438J1.1, FPR3, HIPK3, ZMYND11, RAB3GAP2, TRIM23, PIK3R1, KLHL2, BCL2, PDCD4, HDHD2, VCPIP1, FBXL4, AC013264.1, FIG4, SPTY2D1, SETX, AGGF1, IRF2, NEK7, KBTBD8, YTHDF3,
L3MBTL3, ZNF322, JAZF1, MYCT1, RAP1A, AFF1, VPS54, KIDINS220, ZNF616, UBE2Q2, ZNF180, CALCOCO2, RALGAPB, FNBP1L, LIG4, RASSF5, VPS50, SEC24B, ZNF45, TDP2, UBR1, YPEL2, NCOA3, TUT7, SNX18,
GPBP1L1, SMAD4, ARMC8, MIER1, ZNF852, FAM107B, WWP1, TPT1, CPNE3, TRIQK, ZDHHC2, OSTF1, ATP8A1, COPB2, GCA, DPH3, ZHX1, MYCBP2, ELK4, LACC1, SNX2, CSNK1G3, KLHL9, SUSD1, EYA3,
SPART, PDS5A, EMC2, DCUN1D4, COG6, SMAP2, ZDHHC21, MTM1, VPS37A, ZBTB41, FYN, WDR47, ZNF189, PPP1CB, GMCL1, COMMD3-BMI1, CARNMT1, RP11-717K11.2, ANKRD46, HIPK1, COBLL1, EXOC2, CCR1, RMND5A, MAP3K1,
ARMCX3, PABIR1, TBCEL, PLA2G4A, MAN1A2, ZNF501, CYBB, SOCS4, VWA8, DDX6, USP34, ADPRH, ZNF132, AC011330.5, SAMD3, HELQ, MSN, OBI1, VTI1B, ACBD3, ANXA6, MIMS2, KIAA0232, CD300LB, GIT2
